Relations of Homo sapiens EHMT1 in MSigDB transcription factor motif sets, through Pathway Commons

EHMT1 has its expression controlled by MYB.